Malat1
Mus musculus, miEAA, NPInter precursor

microRNAs (26):
mmu-mir-122, mmu-mir-375, mmu-mir-212, mmu-mir-148a, mmu-mir-132, mmu-mir-23b, mmu-mir-148b, mmu-mir-222, mmu-mir-200b, mmu-mir-29a, mmu-mir-21a, mmu-mir-421, mmu-mir-125a, mmu-mir-302a, mmu-mir-150, mmu-mir-455, mmu-mir-494, mmu-mir-125b-1, mmu-mir-214, mmu-mir-145a, mmu-mir-224, mmu-mir-208b, mmu-mir-374b, mmu-mir-23a, mmu-mir-34a,
mmu-mir-152
